# inferior olive, dorsal nucleus

Organism: Homo sapiens
Source: Harmonizome dataset Allen Brain Atlas Prenatal Human Brain Tissue Gene Expression Profiles
Set type: tissue
Association: gene-tissue associations by differential expression of gene across tissues
Measurement: gene expression by microarray

High expression (1344):
LINC01588, POU2F3, PPA2, CSAG4, BMPER, HMGB3P22, SERPINI2, SPESP1, SEPTIN4, MAPK4, BDNF, FAM204A, PLA2G1B, TES, PABPC3, PDLIM1, KCNN2, CLOCK, BTBD3, RASSF8, GTF2A1, CBX8, DCTD, LPIN2, POU4F1,
SERHL, SEMA3D, ETV1, PEPD, LOC780529, METTL9, FGL1, RIT2, PTEN, RAP2C, GRPEL2, MYL9, PABPC1, MGAT5B, CORIN, PLA1A, LINC02909, AOC2, DENND5A, ZNF697, MAPKAPK5, GGPS1, QRFPR, C1QL1, MYO18A,
DR1, VAPA, ELAVL4, RLN3, ENC1, OR1L6, TTC13, C9, USH1G, MYH1, LRAT, LOC441052, RUNX2, DUSP28, ZNF229, GPR26, MROH7, FAM241A, CABP5, ZFHX2, KCNH7, ERCC8, OPN5, PPCS, DNASE2B,
FLJ32790, MCEMP1, ZMYND15, RHEB, KHDRBS3, DBX2, CYP24A1, TSPYL6, SYDE2, HEXA-AS1, HNF4A, KLHL34, TNFSF11, LOC644662, ZNF470, NKX3-1, SULT2B1, FKBP3, GLYATL1, CAV2, C1QTNF9, TUB, PRKRA, MRTFB, FAM177A1,
CRH, AKT2, CXXC4, OR52N2, PFKFB4, MIOX, RHOXF1, MYBPC2, PLCD4, TMCC1, VCPKMT, SPIN2A, LOC401913, CMSS1, PWWP2B, RBM46, HAR1A, RIMS4, LARGE1, LINC03042, CHMP1A, ACYP2, HTR2A, GLRX2, OBI1,
EEF1A1P9, CALCRL, CDK8, LINC00626, RPRD1A, RAP1A, RPS4Y2, RNF11, MTMR9, SRP9, GYG2, MROH3P, GLYATL1P2, MARCHF10, SIDT2, STAP1, GRXCR1, LIG4, NDUFAF6, ANKRD6, ZNF534, TCEAL7, SLC22A4, ESX1, THAP10,
OC90, PIGY, PRL, SCOC, MEOX2, HSPA1L, CYP2C18, POU4F2, RAB5IF, RUNDC3B, MIA3, POLR2K, ZNF449, SIKE1, CBLN4, PEX5L, SREK1IP1, DSTN, LOC644135, PTPRH, ZNF473CR, POSTN, PRICKLE1, S100PBP, ZPLD1,
SMIM15, OLA1, VTI1B, DPPA4, NALF1, LOC100129781, RRAGD, BLNK, UGP2, DUSP6, CYSLTR1, NFU1, SEC23A, DSTNP3, CCDC43, APRG1, KLRF1, MORF4, SEPTIN7P9, TMEM233, MPP4, AGMO, PAPSS2, SETD9, PIP5K1B,
SYT4, RBM44, KRT9, LPCAT2, CAB39, PHKG1, DMRTC1, MLYCD, RAB2B, GYPE, EEF1A1P24, SLC9A9, CFB, C1QTNF9B, UBE2D2, IFT20, NDFIP2, CATSPERT, BPGM, CDHR2, RANBP3, FECH, UTS2, DPP10, NXT2,
LOC442293, BCAS2, MAPK9, RAB4A, DGKK, SEC62, STMP1, AP4E1, TMEM82, ZNF233, OSTM1, AXIN1, TMEFF1, DEFA5, STARD3NL, PCDH7, PMS2P1, HMX2, SAR1B, CMAS, FAIM, RFPL3, BMS1P12, ZNG1F, CACHD1,
NGRN, IPMK, VDAC1P1, LINC00312, CACYBP, FAM13C, NAA10, CAMP, SLC25A33, ENPP1, SPRYD7, ANKRD52, DCAF4L2, STXBP5, BAAT, CYRIB, APOBEC2, PRKCB, APOLD1, STK26, CPO, CLRN1, BMP3, SEC23IP, SEMA5A,
MICU2, UBE2Q2, RAB5A, FOXP2, HOXD1, BEST2, B4GALT4, LOC150519, AGK, ANKRD46, SRBD1, TAX1BP1, TAB3, TPSG1, TIMM9, SLC35D1, EIF1AY, RAB1A, CCDC3, CYP20A1, ATG5, RABEP1, ICMT-DT, FGF12, SPIN2B,
GALNTL6, RGS17, WNK3, CFDP1, TRIM44, KCTD8, COQ10B, ATP5MG, DDHD1, PRCD, SERPINB9P1, LOC344382, SPMIP4, STX19, IL1RAP, SRPK3, ZSCAN5B, CCNC, ISCA1, GREB1, POMP, ZCWPW2, ID1, WDSUB1, PMS2P2,
HDDC2, CCDC90B, YEATS4, EHF, FXN, TAF11, VSX2, JAK1, EPS15, PSPC1, GCSH, CLC, MZT1, EIF4E, ABHD5, AGPS, CNOT7, FRAS1, GAPT, TMEM132D, F2RL2, PHEX, VBP1, HYCC2, MPPE1,
ARMCX3, NCBP3, LAMTOR3, GCNT2, MTMR1, EPCAM, CISD2, DHRS7, MORF4L1, KCNE5, COLGALT2, BEAN1, IMPA1, SKAP2, CENPS, NUDT6, NLGN4X, COX17, KCNJ5-AS1, DNAJC11, COMP, MAP3K2, NIM1K, IQSEC1, SUPT3H,
C1orf122, LOC100240735, BEND6, AKIRIN1, ADO, ENPP6, CYP4F11, LNX1, PPBPP1, ITGB1BP1, CDC26, ETFA, CATSPERB, METTL18, RHOT1, SYNE4, CUL3, LINC01346, LSM6, NDUFS4, AADACL4, EEA1, BHMT2, APOOL, SLC25A27,
DRC2, THBS4, FAM3C, CMC2, RPH3A, PCDHA8, VSTM5, NT5E, KCNQ5, CCZ1, ZBTB11-AS1, CIPC, MCCC1, CMTR2, NGLY1, COPG2, ZNF146, TAOK3, PGAP4, GYPA, MTCP1, TTLL9, MRPL20, SLC22A13, SHISAL1,
FAM185A, C1orf198, MBNL1, VCX2, RALYL, VCX, MIA2, LGI2, SLC5A12, ACBD7, NRCAM, PTCH1, HOXB5, TPH2, PPP1R1A, HOXA3, ZNF613, ARFGEF1, FAM201B, PTHLH, AKAP6, INSL3, TRIP12, MAP1LC3B, HELT,
CYP1B1-AS1, CNIH1, PSMG3, ZMYM4, IFT52, RFPL1, BASP1-AS1, ABI1, NOSTRIN, TRPC3, SPIN1, PIP4P2, DCUN1D1, QPCT, ALKAL1, PSMD6, SPATA42, CCDC160, EFNA5, CLEC1B, RNF103, TRNT1, HOXB4, CIBAR1, CYP4B1,
MDGA1, DAAM1, RNF175, CMPK1, ABCC4, INTS3, CUTC, BOD1L2, TSNAX, CHRM5, ACOT13, HOXA4, PIK3CA, SKP1, ANKRD20A7P, LOC649294, COPS5, RAPGEF4, TAC1, FLYWCH2, HAS2, SEC24B, BMP4, BOD1, RPS6KC1,
ZNG1A, KPLCE, DHH, AAGAB, LOC643201, GIPC2, RAB11A, BMAL2, IL13RA1, RAB6C, OR6N2, SELENOT, CIBAR1P2, SYNPO2L, ZBTB39, GSTM1, FAM226A, CYP2A6, ACTL8, MSANTD3, KDM1B, ELL, TSLIG1, ENTREP2, TRIM37,
MAP3K1, ATP6V0E2-AS1, S100A14, CATSPERZ, CPEB2, TBC1D9, MAPK6, LYPD6B, ECHDC1, TMC5, CFAP144P1, CSPG4P2Y, MATR3, EIF5, HOXD3, USP14, XKR9, C17orf75, FAM24B, GML, SLC36A4, MRPL34, CFAP36, ENPP4, RFK,
PMS2P9, C2orf92, CPNE8, RPS19BP1, HAND2, SNX14, F7, UBE2V2, KLHL10, SSX3, TSC22D1, ANOS1, ZBTB8OSP1, TTC1, KRTDAP, FGGY, ANKRD30B, ATP23, ALDH1A2, OAS1, FGF17, ZNG1E, CDRT15P3, TMEM14A, PIGB,
PMP2, PUSL1, ZSWIM6, WNT5A, TMUB1, SPATA7, GLYATL1P4, LOC400553, GTF3A, KRT3, SERPINA1, RNF14, RAB33B, NOX5, C11orf58, DENND10, RUFY3, YARS2, PLA2G10, KRT10, HS3ST3A1, FAM149B1, PPP4R4, TMEM132C, MYO7A,
PHLDA2, MXRA5, NEIL2, TECTB, HABP4, LOC90246, OSBPL1A, LOC644852, TMEM126A, ITIH3, OSBPL7, TIFAB, SELE, CYCS, PCDHB10, DKFZp434L192, OAT, ZFHX4-AS1, AVL9, RAB18, LINC00324, ULK4P3, MOG, NDFIP1, GJA1,
FLJ32154, PLA2G12A, EEIG2, GABRA2, KLF6, C18orf32, SLC25A48, DEFA4, TRPC2, FAM86JP, PAIP1, VKORC1L1, TENM1, FBXO3, GPR88, SEC11C, NIPSNAP3A, C10orf67, AZI2, IBTK, CDC37L1, DNAJB9, LOC644563, UQCC4, LMBR1,
PDCD4, SLC17A6, OR4F3, CASQ2, PDE6D, CAMTA1, LINC01120, TLCD4, ZNF329, LINC00588, ATP6V1D, VAV3, ARL15, MRPL18, CRYBA4, PHYHIPL, PSTK, IAPP, THEM6, OVOL1, COQ2, CDK6, FBP1, ZFP42, ADSS1,
ETFRF1, MINDY3, LOC442113, CROT, MX1, SSB, HACD1, NXPE3, GDI2, GPR171, FRY, C5orf47, YIPF7, TMED10P1, EHMT1, SPRING1, HSBP1L1, ERMAP, CALCR, DNAJC22, PABPC4, GTF3C6, C1D, ZNF267, PAXX,
MORC1, PHTF2, TMEM65, LOC732272, LINC01128, TARP, ANKRD30BL, CPM, FBXO7, KCNJ12, UBE3D, CT45A1, DTX2P1-UPK3BP1-PMS2P11, CGRRF1, PDGFRA, TRIM61, SLC6A11, LRRC36, LNP1, LY6S-AS1, AGXT2, ID3, NAALADL2, ADAM11, PRPH,
RAB6A, MRFAP1, PI16, RBM34, TDRD12, DGKE, SMYD2, ZNF618, AGT, ST8SIA6, CRIP3, HLA-DQA1, CMTM2, TMCO2, UGT3A2, DHRS4-AS1, AK9, NRN1, PCMT1, SLC2A3P1, CISD1, C10orf55, DGKI, LRRC3, OXCT1,
CAV3, FAM174A, HENMT1, GGN, NDUFB6, SLC25A25, MINAR1, DEF6, LOC100130171, IGSF9B, MRPL1, LOC100240734, MAP1LC3BP1, BFSP1, SAMD11, C6orf62, PODNL1, UBA3, COCH, TMEM105, TMEM230, THTPA, TIPRL, SLITRK3, ZNF846,
TACR1, PRKAA2, UPRT, ATXN10, CCL18, PSME3IP1, DMXL2, GTF2A2, PGM2L1, MOB3A, SOCS2, MTHFS, PRRG1, CCPG1, BTBD16, MEIOB, HOXB2, PYROXD1, NRROS, PXDNL, MSX2, HOXB3, RARS2, ONECUT1, NTAQ1,
GUCY2GP, LRIT1, EID3, MORN2, PPP1CB, EEF1E1, C10orf88, CTNNA2, SPTB, ADAM9, FTH1P20, RGPD4-DT, ADSS2, LACTB, REG1A, FEZ2, CAV1, PDCD4-AS1, ACKR4, METTL21A, GSKIP, CYP19A1, ERP44, S100A10, UBXN10,
C19orf47, ZNF75A, SHLD2, CAMK2N1, KCND2, BHLHE41, BCHE, WDR41, C9orf40, MRAP, ANKRD42, PDHB, LINC01116, CXorf58, SUMO1, RAMP3, AMZ2, SMYD3, AFG3L1P, CHRFAM7A, SHROOM2, LOC100129104, ATP5IF1, HRC, LINC00977,
PERP, LBX1-AS1, NECAP1, HDHD2, PDZRN4, SPAG1, USP8, TTC39B, YEATS2, ZNF808, SAMD5, CYP7A1, SMAD4, ACRV1, MOCS2, EPCIP-AS1, HOXA2, C3orf52, SUCLA2, STKLD1, TUBA8, PRCP, PKIA, SMR3B, BMP8A,
FIBIN, LDHA, SNAP91, OTUD3, RHOH, ZNF556, HPRT1, APOO, YJEFN3, SLC25A52, CXADR, DCTN6, LOC253842, SH3D19, BMS1, REXO2, ERLEC1, NPPB, FGF7P3, NECTIN1, TAOK2, GLUD2, SERPINC1, GLDN, GFRA3,
TDRG1, NAA20, CATSPERE, CFAP410, SBDS, OPA1, PRKAR1A, DLD, PSMC6, FUT9, RGS19, PMS2P4, PRKAR2B, DMTN, IL13RA2, CERS3, FAT2, SLC15A2, NDUFV2, CAPZA2, TM9SF3, SDSL, B4GALT6, KHDC1, LIN7C,
GLUD1, STX16, NAP1L2, LYPLAL1, TMED2, PUS10, NTAN1, BICD2, PHKB, EPS8L1, RDH12, CDK14, PAX9, DONSON, ANKEF1, LHX1, ZDHHC2, COL2A1, LDB3, NDUFAF8, STRAP, LOC645769, GDE1, GNAT1, TEX38,
DMAC1, NWD2, TSTD3P, CBLL2, TXLNGY, ANXA3, PXK, TRIM29, TMEM64, BLMH, LCOR, SPHK2, SSH3, C4A, MINAR2, NR2C1, CHRM2, CYB5R4, MPHOSPH6, LNPK, TMEM236, MTERF2, SETD6, XK, LOC400099,
ADNP2, COX8C, FAT1, TUBB1, JAML, COMMD8, ZNHIT3, FTL, CCDC6, NCCRP1, AHRR, RWDD2B, MATN3, CALB1, SRSF12, YBX2, DKK1, PTBP3, ADGRL2, MATN1, ANAPC1P1, BIRC2, TTC29, SUMO1P1, WRNIP1,
EGFLAM, POLD4, RSPH3, SNORC, PPIEL, MEIS3P1, KRCC1, LINC00260, TRIM67, WWP1, ANKRD29, IGFBP6, ATP6AP2, TFAP2B, SLCO1A2, TJP2, FAM120A2P, MTMR2, FTH1P14, GDPD3, THOC7, RTN4, RDX, PTP4A3, STXBP6,
TCAF1, GRM3, NDUFB5, NKIRAS1, SELENOV, CEP295, PIERCE1, TARS1, ZC3H15, PGRMC1, AEN, OSGIN2, TREH, ZFYVE21, MAGEB2, CMPK2, HMGN3, NPS, SDHC, NPEPPS, LTAP1, UQCRFS1, IRX4, KLRC2, STN1,
ZSWIM7, ABTB2, GTF2E1, SARAF, GUF1, CRABP1, F2RL3, PRDX3, KRT27, SPATA31J1, SCN2A, RANBP17, TOX2, SERF1A, BEST1, DUSP12, KRTAP4-6, CRISP2, STK32A, CPPED1, MTMR7, ASIC2, ENOX1, KIF6, ANKS1A,
ACTR6, MTUS1, C9orf153, IL24, NRG2, DGCR5, SPATS2L, PABPC5, COX11, PSMG4, SCN7A, MROH8, KIF3A, EEF1A2, COX20, NPY6RP, TMPRSS15, LINC02381, KIF3B, MARCHF11, CFL2, EPS8L2, FTHL17, SLC20A2, MTRF1L,
GSG1L, ACTRT3, RGS2, LOC100130746, EDNRB, SLC39A12, PLPP6, GON7, FAM86B1, CDH1, YBX1, OCRL, LINC00207, MRPL19, RIPK2, WDR11, ATP6V1G2, CRTAC1, LANCL3, SOD2, KLF12, DPYS, ISOC1, VTCN1, LMBRD1,
LOC100133211, SMKR1, SERPINB9, MARK4, WASF3, CCDC110, CAB39L, CNIH3, CYP2C8, EMB, PDCD5, BARHL1, YWHAQ, PDE8A, CTDSPL, SLC30A5, CCDC74A, COPS3, CARTPT, GPR65, PACRG, MXRA7, VDAC1, ZP1, HSD17B12,
STX12, EID2, SPARCL1, ARHGEF17, PTS, ZNF568, LRRC37A3, PCGF6, NUDT15, GABRA4, ZNF606, MYH3, HMGA1, PRKRIP1, LOC728024, PPP1R2, CD6, HBD, DYNC1I2P1, SLC4A7, ZHX1, SUDS3, SPAG16, INPP4B, FAM86B3P,
LINC02913, NGB, RIOK1, NDUFA5, MROH2A, SHPK, PEX2, C6orf118, SEPTIN12, SYCP2, KCNJ14, FIS1, ITLN2, SEC61A2, UBXN8, GALNT9, MPP7, MOSPD2, RAPGEF5, CLASP2, C20orf202, MGAT2, ATP8A1, PBDC1, TPD52L1,
PRDM13, ANKRD17, MRGPRX1, TAF9, CEBPZ, CHIC1, CCZ1B, NEFL, COL19A1, TMEM50B, NELL1, IYD, HCG9, SURF4, IL18R1, CRBN, STMN2, SFRP5, LTB4R2, NOG, EIF4G2, ZNF296, SENP1, VEGFD, MAGEF1,
DYNLT3, CBY2, ROPN1B, TNIP2, DAGLA, ZMYM1, GSTO1, ANKRD23, LRP2, ENTPD7, CDH11, SCFD1, ONECUT2, NIPSNAP3B, STAT5A, CELF2, RNF13, ZBTB21, EHBP1, KIAA0232, SDS, FOXA2, CCNI, BBOF1, SLC12A4,
ATP1B1, FIGNL2, RGS6, TXNDC9, SERINC1, FBXO45, CHRNA7, CUL2, KITLG, C1DP3, ZNF658, GPC5, RCHY1, SMIM29, CDC42SE2, MYOM1, RBP4, PLA2G2E, CYP4X1, MTHFD2L, COX6C, ARHGAP20, DLEU2, SLC7A11, RAB6D,
ECPAS, GCLC, PSMA4, FAM90A12, SNN, TADA1, TIMP4, SNX31, PWAR5, NAMPT, SLFNL1, CYLD, MYO16, RREB1, UBE3C, PABPC1P2, PLAC8L1, INPP5F, LINC01144, EPHA4, GRM1, CXCL5, CALHM6, TGM2, MOCS1,
PNPT1, CDH13, TRPV2, GJB7, JADE3, AFF1, OLIG1, MMP21, MAG, ATG14, CXADRP3, SENP5, MINDY2, PDHX, APLNR, BNC2, KARS1, FAAH2, EEF2KMT, NUCB2, STRA13, STAT1, FNBP1L, ANAPC13, TM2D2,
ELOC, OR5C1, DPP8, CGNL1, CARMIL1, SAMD3, SESN2, SPCS1, NAP1L3, TSLIG3B, KRT222, LOC100128239, BMP8B, MTX2, TRMT6, JMJD1C-AS1, PSMC2, LRRC74B, PMCHL2

Low expression (273):
ISG20L2, KLHDC4, CCDC198, MIS18A, FBXL9P, RFPL4A, TMEM94, TNMD, LOC100132977, AMDHD2, WDR4, MTRFR, TMC1, SLC47A1, KCNA2, VSTM1, DCHS1, SUN2, ZNF300P1, TECPR1, CTC1, FETUB, ZNF318, CATSPERG, UBALD2,
STON2, CRMA, DNAAF5, ACCS, ZSWIM9, PM20D1, FOXR2, MLXIP, ZNF746, TMEM39A, ARIH2OS, MXD4, MIDN, BCDIN3D, GFRA1, CA7, KCNK9, OR11H1, MAK, PANX2, AXIN2, C7, OR10P1, MCTP1, HNRNPUL2,
SLC26A10P, AARS2, GPR173, TAF1C, SLC22A1, CCDC140, TREM1, BOLL, SPDYE2B, KRT85, NKX3-2, SERPINA3, ZNF35, USP26, TLE3, GGT8P, MAGEB3, SH2D4A, CCDC136, SRC, POP1, DYNC2I1, WWTR1-AS1, ANP32D, CEACAM22P,
CD101, GIGYF2, GKN1, PPM1F, KNG1, ITFG2, CSAD, HHLA1, DNAJB7, CXCL13, TBC1D26, BET1L, ATP8B2, POM121L8P, ZNF133, ELOVL3, SLC19A2, PRAP1, AFMID, TMEM161A, TSPAN5, KRTAP9-3, CRLF3, ASTE1, OR7G3,
MTFP1, ARSB, NFKBIZ, SGMS1, JMJD7, OR52E2, EPHA7, INSM1, AXDND1, TMEM190, SLC1A7, MICALL2, DPP9, ZKSCAN7, TEX29, SLC10A2, LOC388849, GTF2H4, HOGA1, ADIPOR2, IFNL1, HSF2BP, OR14C36, MRPS16, SLC7A3,
KIRREL1, TAS2R31, ZNF2, PHYKPL, INSC, TRMT10C, LRRC75A, IGDCC3, TBC1D2, PIGV, CCS, CT62, WDR91, ATAD3B, CADM1, NTN3, HUWE1, ARRDC1, TLX2, LRG1, TCIRG1, TNNI1, GUCY2D, SCN4A, HDGFL2,
INTS4, SLC12A9, GPATCH2L, SNX12, SPRR3, AOC4P, FMR1NB, FLJ20712, STARD5, TSPAN18, KDM6B, KDM4B, HRCT1, SH3RF3-AS1, H3Y1, KLF17P1, TAPBP, ZC3H8, MOGAT3, TNFSF8, COX15, LOXHD1, CNOT1, RSPRY1, ZCCHC8,
SYCN, LOC441268, TPRA1, MMP14, HINFP, CFAP107, SLC38A9, TGM6, NXPE1, WDR13, EXD3, MRTO4, ECT2L, SERPING1, SP5, RASD1, C12orf42, PIGO, SLC6A2, MUSK, OR2AK2, TMEM43, KRTAP26-1, PIM1, LINC01559,
LRRC30, CATSPERD, CCL17, STARD13, ATL3, COL6A2, AMBN, KRABD4, TOM1, KRTAP3-3, SELENOO, NOS1, MYO1E, S100A7, RELT, JMJD7-PLA2G4B, CHAMP1, NMRK2, CYTH3, PDK3, OR10G8, IZUMO2, POM121B, ZNF526, MAVS,
GPR4, SLC5A5, HMGB4, ERC2-IT1, ZNF354C, DMBX1, OR2A4, LUM, TBC1D31, C16orf78, CHST11, DOCK2, BRD8, SPG7, MANSC4, TSGA10IP, ZNF345, VNN1, TXLNG, HNRNPA0, RMND5A, RDH13, LRRC2, FAAP24, POU3F4,
TPD52L2, LZTS1, SHISA2, SKIL, SPTBN2, LOC284837, RASA4CP, RNF17, SPAM1, KRTAP4-4, POLR1B, SLC29A4, SMPD1, CXCR5, HM13, GRK1, OLFM4, TMEM97, BGLAP, MMP13, INTS8, FHL2, LOC284825
